parasympathetic ganglion
Homo sapiens, Harmonizome dataset TISSUES Text-mining Tissue Protein Expression Evidence Scores

One of the aggregations of cell bodies of primarily cholinergic neurons of the parasympathetic nervous system, located near to or within the wall of the organs being innervated. (BRENDA Tissue and Enzyme Source Ontology, BTO_0001256)

Set type: tissue
Association: protein-tissue associations from automated text-mining of biomedical literature
Measurement: association by text-mining

Genes (44):
NRTN, TAC1, IFT122, GFRA2, TACR3, MARCHF7, VIP, GDNF, DBH, TH, PHOX2A, ADCYAP1, ACHE, GALP, NPY, CALCA, APLP2, GFRA1, NPS, KNG1, GUK1, TACR1, TACR2, PTGDS, GAL,
ADRA1A, VIPR1, PRSS3, ADO, PSENEN, TRPC7, GRIA4, DLK1, IVD, FLNA, NOS1, HRH1, PPP1R12A, NTF4, CHAT, REL, ADM, GRIA1, OPRM1
